Gene set: Corneal Dystrophies, Hereditary
Species: Homo sapiens
Database: Harmonizome dataset HuGE Navigator Gene-Phenotype Associations
Set type: phenotype
Association: gene-phenotype associations by automated GWAS curation
Measurement: genetic association by text-mining

Genes (12):
ABCA4, ARMS2, C3, C4A, CFH, CHST6, HLA-B, HLA-F, TGFB1, TGFBI, VSX1, ZEB1
